Organism: Gallus gallus
Source: Gene Ontology annotations
Aspect: biological process
Evidence codes: IEA electronic annotation

Genes annotated directly (1):
- SLC12A5 (solute carrier family 12 (potassium/chloride transporter), member 5): involved in, IEA

Further genes annotated to more specific terms (4):
- SLC4A11 (solute carrier family 4 member 11)
- TRPV4 (transient receptor potential cation channel subfamily V member 4)
- AQP5 (aquaporin 5)
- MYLK (myosin light chain kinase)

GO term: hypotonic response
Any process that results in a change in state or activity of a cell or an organism (in terms of movement, secretion, enzyme production, gene expression, etc.) as a result of detection of, or exposure to, a hypotonic environment, i.e. an environment with a lower concentration of solutes than the organism or cell.
Identifier: GO:0006971
Synonyms: hypo-osmotic response
Parent terms: is a response to osmotic stress
Child terms with annotated genes: hypotonic salinity response (1); cellular hypotonic response (4)
